sarcoplasm
Canis lupus familiaris, Gene Ontology annotations

The cytoplasm of a muscle cell; includes the sarcoplasmic reticulum.

Identifier: GO:0016528
Parent terms: is a cytoplasm
Child terms with annotated genes: sarcoplasmic reticulum (52); junctional membrane complex (8)
Aspect: cellular component
Evidence codes: IBA biological aspect of ancestor; IEA electronic annotation; ISS sequence or structural similarity

Genes annotated directly (1):
- MB (myoglobin): is active in, IBA | located in, IEA; ISS

Genes annotated directly: located in, IEA (4):
- HSF4 (heat shock transcription factor 4)
- JPH1 (junctophilin 1)
- JPH2 (junctophilin 2)
- JPH3 (junctophilin 3)

Further genes annotated to more specific terms (51):
- A0A8I3RRG9
- AKAP6 (A-kinase anchoring protein 6)
- ANK1 (ankyrin 1)
- ATP2A1 (ATPase sarcoplasmic/endoplasmic reticulum Ca2+ transporting 1)
- ATP2A2 (ATPase sarcoplasmic/endoplasmic reticulum Ca2+ transporting 2)
- ATP2A3 (ATPase sarcoplasmic/endoplasmic reticulum Ca2+ transporting 3)
- BAG5 (BAG cochaperone 5)
- CALR (calreticulin)
- CALU (calumenin)
- CAMK2A (calcium/calmodulin dependent protein kinase II alpha)
- CAMK2B (calcium/calmodulin dependent protein kinase II beta)
- CAMK2D (calcium/calmodulin dependent protein kinase II delta)
- CAMK2G (calcium/calmodulin dependent protein kinase II gamma)
- CASQ1 (calsequestrin 1)
- CASQ2 (calsequestrin 2)
- CMYA5 (cardiomyopathy associated 5)
- COL6A1 (collagen type VI alpha 1 chain)
- DHRS7C (dehydrogenase/reductase 7C)
- DMPK (DM1 protein kinase)
- FKBP1A (FKBP prolyl isomerase 1A)
- FKBP1B (FKBP prolyl isomerase 1B)
- H6PD (hexose-6-phosphate dehydrogenase/glucose 1-dehydrogenase)
- HAX1 (HCLS1 associated protein X-1)
- HRC (histidine rich calcium binding protein)
- HSP90B1 (heat shock protein 90 beta family member 1)
- ITPR2 (inositol 1,4,5-trisphosphate receptor type 2)
- JPH4 (junctophilin 4)
- KLHL41 (kelch like family member 41)
- LOC119880472 (peptidyl-prolyl cis-trans isomerase FKBP1B)
- LOC119881669 (peptidyl-prolyl cis-trans isomerase FKBP1A)
- LOC487974 (myotubularin-related protein 12-like)
- MTMR12 (myotubularin related protein 12)
- NOS1 (nitric oxide synthase 1)
- PLN (phospholamban)
- POMT1 (protein O-mannosyltransferase 1)
- RASD1 (ras related dexamethasone induced 1)
- REEP5 (receptor accessory protein 5)
- RYR1 (ryanodine receptor 1)
- RYR2 (ryanodine receptor 2)
- RYR3 (ryanodine receptor 3)
- S100A1 (S100 calcium binding protein A1)
- SCAMPER (sphingolipid Ca2+ release mediating protein of endoplasmic reticulum)
- SLC30A7 (solute carrier family 30 member 7)
- SYNE1 (spectrin repeat containing nuclear envelope protein 1)
- SYNE2 (spectrin repeat containing nuclear envelope protein 2)
- THBS1 (thrombospondin 1)
- THBS4 (thrombospondin 4)
- TMEM38A (transmembrane protein 38A)
- TMEM38B (transmembrane protein 38B)
- TRDN (triadin)
- XDH (xanthine dehydrogenase)
